axis elongation involved in somitogenesis (GO:0090245)
Gallus gallus, miEAA, GO Annotations indirect mature

microRNAs (1):
gga-miR-221-3p
